Gene set: NCIH446
Species: Homo sapiens
Database: Harmonizome dataset CCLE Cell Line Gene CNV Profiles
Description: disease: carcinoma; small cell lung cancer (lung primary) (Cell Line Ontology, CLO_0008088)
Set type: cell line
Association: gene-cell line associations by copy number variation of gene across cell lines
Measurement: copy number variation by microarray

High copy number (63):
ZDHHC21, MGC15885, NFIB, TNR, MTDH, TRHR, PCSK2, LINC00583, KANK1, LY6H, TMEM132C, TAS2R42, IGSF11, LINC01235, ZNF384, NOPCHAP1, DOCK8, FRY, LRATD2, MACROD2, PCAT1, KMT2A, CASC8, POU5F1B, BCAS1,
MAML3, JAK2, MIR548F2, FANCF, UNC5D, KRT81, DPYD, MIR1204, MYOM2, HLA-DRB1, HLA-DRB5, NTNG1, HLA-DRB6, PTPRD, VAV3, MYC, INSL6, DMRT2, DMAC1, DMRT3, FOXD4, INSL4, DOCK8-AS1, ZNG1A, RLN1,
DMRT1, IL33, UHRF2, RUNX3, TPD52L3, KCNV2, RCL1, MIR101-2, MIR4665, RANBP6, AK3, PLGRKT, PUM3

Low copy number (249):
PYROXD2, UBE2D2, BICC1, GPC6, UGT2B15, ABCC4, DCT, IRS2, SOX21, GPR180, ORM2, SOX1, NAXD, ING1, TEX29, ANKRD10, PRECSIT, FAM107A, RPP14, ACOX2, KCTD6, PDHB, SLMAP, TGDS, SLC2A9,
COL4A2, TUBGCP3, CARS2, COL4A2-AS1, MCF2L-AS1, DNAJC3, DNASE1L3, FAM3D, PXK, CFAP20DC, ANGPT2, LIG4, MYO16-AS1, LIPA, CLYBL, SPACA7, ATP11AUN, F7, F10, ABHD6, LAMP1, CUL4A, PROZ, ADPRHL1, ARHGEF7,
UGGT2, MIR19A, MIR17HG, MIR92A1, MIR19B1, MIR17, MIR20A, MIR18A, ABHD13, SWINGN, GAS6-DT, LINC00552, CDC16, UPF3A, GPC6-AS2, NALCN, DCUN1D2, DZIP1, GRTP1, PCID2, GRK1, ATP4B, MCPH1, NDFIP2-AS1, TNFSF13B,
LINC00379, LINC00410, GPC5-AS1, GAS6-AS1, RASA3, GAS6, RBM26, RBM26-AS1, MIR622, POU4F1, SLITRK1, SLITRK6, LINC00433, FLNB, SLITRK5, MIR4500, MYCBP2-AS1, NDFIP2, CHAMP1, TMEM255B, DIAPH3-AS2, MIR3665, LINC00351, LINC00353, LINC00331,
OBI1, HS6ST3, ACOD1, FBXL3, BTF3P11, SPRY2, SLC9D1, MIR4500HG, CLN5, PCDH20, MIR3169, SLAIN1, LINC00559, RGS7, KCTD12, RNU6-69P, RAB20, LMO7DN, UCHL3, LINC00446, PCDH9-AS3, SDK1, DIS3, DIAPH3-AS1, BORA,
C8orf88, COMMD6, OR7E156P, SCEL, MZT1, PIBF1, KLF5, NXPH1, LINC00347, LINC00381, CTAGE11P, MYCBP2, PCDH9-AS2, LINC00550, LINC00348, ATXN8OS, TBC1D4, TDRD3, KLF3, TLR6, MIR574, TLR10, FAM114A1, RNU6-53P, DACH1,
TMEM60, PHTF2, TLR1, ATP11A, EDNRB, MALT1, LOC728554, FGL2, NSUN5P1, PMS2P9, PMS2P3, SPDYE5, POM121C, UPK3B, CCDC146, CACNA1D, EIF5AL1, COL4A1, DTX2P1-UPK3BP1-PMS2P11, GSAP, SSC4D, YWHAG, CCL26, NGEF, HIP1,
LMO7, APTR, CLDN10-AS1, LINC00273, HSPB1, MDH2, ZP3, MIR4651, RHBDD2, SNORA14A, TMEM120A, POR, STYXL1, KLHL1, MYO16, MLXIPL, BCL7B, TBL2, TMEM156, FKBP6, FZD9, TRIM50, NSUN5, RSBN1L, LINC00333,
CLDN10, PTPN12, CCL24, VPS37D, METTL27, CLDN3, BICDL3P, CLDN4, ABHD11, TMEM270, LIMK1, EIF4H, LAT2, MIR590, GTF2IRD1, NCF1C, PMS2P5, STAG3L2, DIAPH3, FDPSP2, STX1A, DNAJC30, MIR4284, BUD23, ELN,
GTF2IRD2B, RCC1L, BAZ1B, FAM86B2, DTX2, RFC2, CLIP2, GTF2IRD2, NCF1, GTF2I, TRIP13, CCT6A3P, LAMB1, TFDP1, YWHAEP1, DLD, CBLL1, SLC26A4-AS1, ZNF117, ZNF273, ERV3-1, ZNF680, LOC641746, ZNF107
